PLK1 (polo like kinase 1)
Homo sapiens, KEA3, mentha library

Content: binding partners from mentha

Interacting proteins (269):
ACTL6B, AHSA1, ANKRD28, ANKRD44, ANKRD52, APP, ARHGAP5, ATP7A, AURKA, BABAM1, BAG6, BCL2L1, BICD1, BICD2, BIRC6, BORA, BRCA1, BRCA2, BTN1A1, BUB1, BUB1B, CACNG3, CALML5, CCNB1, CDC14A,
CDC20, CDC20B, CDC25C, CDC5L, CDCA5, CENPQ, CENPU, CEP104, CEP128, CEP135, CEP162, CEP43, CEP97, CHD1L, CHEK2, CHFR, CIC, CIRBP, CLIP1, CLSPN, CLU, CNTRL, CNTROB, COPS5, CPAP,
CRELD2, CSN1S1, CSN2, CTBP1, CTNNB1, CUL2, CYLD, DCAF7, DCTN1, DCTN6, DCTPP1, DDX17, DIXDC1, DNAAF5, DNAJB9, DNHD1, DNM2, DRICH1, DSC1, DSG1, DVL2, EED, EGLN3, EIF4B, EIF6,
EP300, EPS15L1, ERCC4, ERCC6L, EVI5, FABP3, FAM131B, FAM53C, FBF1, FBXL5, FBXO5, FBXO6, FBXW7, FEZ1, FOXJ1, FOXO3, FZR1, GET4, GLB1, GTF3C3, GTF3C4, GTF3C5, GTSE1, HDAC2, HMCES,
HSF1, HSPA1B, HSPA4, IFT43, IKBKB, IKBKG, INCENP, INTS11, ITSN1, IVNS1ABP, JADE1, JUN, KAT7, KAT8, KIF2C, KLHL21, KLHL22, KLHL9, KRABD3, LATS1, LCA5, LMO4, LPL, LRP5L, LRRK2,
LTBR, MAGED1, MAPK6, MAPKAPK2, MAVS, MCM2, MCM3, MCM4, MCM6, MCM7, MDM2, MECP2, MED1, MIER2, MIS18A, MPP2, MPRIP, MRPL55, MST1R, MTMR14, MTMR3, MUS81, MYC, NDC80, NDUFA10,
NEDD4, NEDD9, NEK7, NEK9, NIN, NINL, NOS1AP, NTRK1, NUAK1, NUDC, ODF2, OFD1, ORC3, OSBPL6, PAK1, PAK3, PAK5, PCM1, PHC2, PIN1, PITPNA, PKMYT1, PLK1, PLK2, PLK4,
PPID, PPP6R2, PRC1, PRKN, PRRC1, PSMA1, PSMA2, PSMA3, PSMA4, PSMA5, PSMA6, PSMA7, PSMB1, PSMB3, PSMB5, PSMB6, PSMB7, PTEN, PTHLH, PTPN14, PTPRD, RABAC1, RACGAP1, RAD23B, RAI14,
RAP1GAP, RASGRF1, RB1CC1, RBBP8, RECQL5, RELA, REST, RFX3, RGCC, RGPD4, RGS20, RICTOR, RNF126, RPP25L, RXRA, SACS, SATB2, SF3B3, SGO1, SIMC1, SLX1B, SLX4, SLX4IP, SMC1A, SMC3,
SNCA, SNCB, SNW1, SPAG5, SPAG9, SREBF1, SRPX, SSX2IP, STAG2, STK3, STXBP4, SUGT1, TANK, TBK1, TMF1, TNFSF11, TOP2A, TOP3A, TOPBP1, TOPORS, TP53, TP53BP1, TP53BP2, TP53I3, TRAK2,
TRIOBP, TSC1, TSC2, TUBA1A, TUBB3, TUBG1, TUT7, ULK2, USP15, USP16, USP20, USP37, VAMP4, VCP, VMA22, VRK3, WEE1, ZC3HC1, ZNF71
